GOBP_NEGATIVE_REGULATION_OF_SIGNALING_RECEPTOR_ACTIVITY
Homo sapiens, MSigDB 2026.2.Hs, GO biological process

negative regulation of signaling receptor activity

Exact source: GO:2000272

Members (12):
CHMP6, CLEC12B, CNRIP1, ERRFI1, GPRC5A, SNX6, SOCS4, SOCS5, TSG101, VPS25, ZFYVE28, ZGPAT
